Organism: Gallus gallus
Source: Gene Ontology annotations
Aspect: biological process
Evidence codes: IEA electronic annotation

Genes annotated directly (1):
- BMP10 (bone morphogenetic protein 10): involved in, IEA

Further genes annotated to more specific terms (2):
TRPC3 ATP2B4

GO term: regulation of cardiac muscle hypertrophy in response to stress
Any process that modulates the frequency, rate or extent of cardiac muscle hypertrophy in response to stress.
Identifier: GO:1903242
Parent terms: is a regulation of cardiac muscle hypertrophy; is a regulation of cardiac muscle adaptation; is a regulation of response to stress
Regulates: regulates cardiac muscle hypertrophy in response to stress
Child terms with annotated genes: negative regulation of cardiac muscle hypertrophy in response to stress (1); positive regulation of cardiac muscle hypertrophy in response to stress (1)
